Organism: Homo sapiens
Source: DisGeNET, all sources
Class: Neoplastic Process

Score 0.3 or more (1):
- KMT2A (lysine methyltransferase 2A)

Score 0.1 to 0.3 (1):
SET

Score below 0.1, mostly text-mined (117):
- CD34 (CD34 molecule)
- TAL1 (TAL bHLH transcription factor 1, erythroid differentiation factor)
- KRT7 (keratin 7)
- SCLY (selenocysteine lyase)
- BCR (BCR activator of RhoGEF and GTPase)
- CD38 (CD38 molecule)
- CTNNB1 (catenin beta 1)
- HOXA9 (homeobox A9)
- MEIS1 (Meis homeobox 1)
- MPO (myeloperoxidase)
- ABL1 (ABL proto-oncogene 1, non-receptor tyrosine kinase)
- ADGRE5 (adhesion G protein-coupled receptor E5)
- EIF4E (eukaryotic translation initiation factor 4E)
- NR3C1 (nuclear receptor subfamily 3 group C member 1)
- TBX1 (T-box transcription factor 1)
- DEK (DEK proto-oncogene)
- NUP214 (nucleoporin 214)
- TNFSF10 (TNF superfamily member 10)
- KDM1A (lysine demethylase 1A)
- ADGRE2 (adhesion G protein-coupled receptor E2)
- ADA (adenosine deaminase)
- AHR (aryl hydrocarbon receptor)
- AKT1 (AKT serine/threonine kinase 1)
- ALOX15 (arachidonate 15-lipoxygenase)
- ANPEP (alanyl aminopeptidase, membrane)
- BCL2 (BCL2 apoptosis regulator)
- BCL6 (BCL6 transcription repressor)
- CASP9 (caspase 9)
- RUNX1 (RUNX family transcription factor 1)
- CBFA2T3 (CBFA2/RUNX1 partner transcriptional co-repressor 3)
- CREB1 (cAMP responsive element binding protein 1)
- CREBBP (CREB binding lysine acetyltransferase)
- CSF1R (colony stimulating factor 1 receptor)
- CTSG (cathepsin G)
- DNMT3B (DNA methyltransferase 3 beta)
- EPO (erythropoietin)
- ERG (ETS transcription factor ERG)
- EZH2 (enhancer of zeste 2 polycomb repressive complex 2 subunit)
- F2R (coagulation factor II thrombin receptor)
- FGFR1 (fibroblast growth factor receptor 1)
- FOXM1 (forkhead box M1)
- FLT3 (fms related receptor tyrosine kinase 3)
- FN1 (fibronectin 1)
- GATA1 (GATA binding protein 1)
- GATA2 (GATA binding protein 2)
- GLI2 (GLI family zinc finger 2)
- HHEX (hematopoietically expressed homeobox)
- HIF1A (hypoxia inducible factor 1 subunit alpha)
- HLF (HLF transcription factor, PAR bZIP family member)
- HSPA5 (heat shock protein family A (Hsp70) member 5)
- IGF1 (insulin like growth factor 1)
- IGFBP7 (insulin like growth factor binding protein 7)
- IGHE (immunoglobulin heavy constant epsilon)
- IL2RA (interleukin 2 receptor subunit alpha)
- IL3 (interleukin 3)
- CXCL8 (C-X-C motif chemokine ligand 8)
- ISG20 (interferon stimulated exonuclease gene 20)
- ITGA2B (integrin subunit alpha 2b)
- ITGB3 (integrin subunit beta 3)
- KDR (kinase insert domain receptor)
- KIT (KIT proto-oncogene, receptor tyrosine kinase)
- LMO2 (LIM domain only 2)
- LYL1 (LYL1 basic helix-loop-helix family member)
- MEF2C (myocyte enhancer factor 2C)
- MME (membrane metalloendopeptidase)
- MUC1 (mucin 1, cell surface associated)
- MYH11 (myosin heavy chain 11)
- NRAS (NRAS proto-oncogene, GTPase)
- PBX3 (PBX homeobox 3)
- PML (PML nuclear body scaffold)
- PPARG (peroxisome proliferator activated receptor gamma)
- PRKAA1 (protein kinase AMP-activated catalytic subunit alpha 1)
- PRKCH (protein kinase C eta)
- OPN1LW (opsin 1, long wave sensitive)
- RELA (RELA proto-oncogene, NF-kB subunit)
- RRAS (RAS related)
- CCL3 (C-C motif chemokine ligand 3)
- PMEL (premelanosome protein)
- STIL (STIL centriolar assembly protein)
- SIX1 (SIX homeobox 1)
- SNRPN (small nuclear ribonucleoprotein polypeptide N)
- SPI1 (Spi-1 proto-oncogene)
- STAT5A (signal transducer and activator of transcription 5A)
- STAT5B (signal transducer and activator of transcription 5B)
- TERT (telomerase reverse transcriptase)
- TP53 (tumor protein p53)
- VEGFA (vascular endothelial growth factor A)
- CXCR4 (C-X-C motif chemokine receptor 4)
- MBD2 (methyl-CpG binding domain protein 2)
- IL33R (interleukin 33 receptor)
- SMC4 (structural maintenance of chromosomes 4)
- TSPAN3 (tetraspanin 3)
- CD96 (CD96 molecule)
- SYNCRIP (synaptotagmin binding cytoplasmic RNA interacting protein)
- COLEC10 (collectin subfamily member 10)
- IGF2BP1 (insulin like growth factor 2 mRNA binding protein 1)
- KDM5B (lysine demethylase 5B)
- IKZF2 (IKAROS family zinc finger 2)
- KLRK1 (killer cell lectin like receptor K1)
- CD93 (CD93 molecule)
- SETBP1 (SET binding protein 1)
- PDE7B (phosphodiesterase 7B)
- PCDH17 (protocadherin 17)
- EGLN1 (egl-9 family hypoxia inducible factor 1)
- TET2 (tet methylcytosine dioxygenase 2)
- TMEM132A (transmembrane protein 132A)
- TRIM62 (tripartite motif containing 62)
- PAG1 (phosphoprotein membrane anchor with glycosphingolipid microdomains 1)
- PCBP4 (poly(rC) binding protein 4)
- SALL4 (spalt like transcription factor 4)
- BAALC (BAALC binder of MAP3K1 and KLF4)
- PHF6 (PHD finger protein 6)
- CLEC12A (C-type lectin domain family 12 member A)
- INKA1 (inka box actin regulator 1)
- MIR126 (microRNA 126)
- HOTAIR (HOX transcript antisense RNA)
- KLRC4-KLRK1 (KLRC4-KLRK1 readthrough)

Disease: Acute Undifferentiated Leukemia
UMLS: C0280141
